# Fam160a1

Organism: Mus musculus
Source: miEAA, miRTarBase mature

microRNAs (3):
mmu-miR-181a-5p, mmu-miR-340-5p, mmu-miR-466q
